# Ovarian adenocarcinoma

Organism: Homo sapiens
Source: DisGeNET, all sources
Class: Neoplastic Process

Score 0.3 or more (1):
INHBA

Score 0.1 to 0.3 (1):
ERBB2

Score below 0.1, mostly text-mined (41):
- TP53 (tumor protein p53)
- ABCB1 (ATP binding cassette subfamily B member 1)
- PTGS2 (prostaglandin-endoperoxide synthase 2)
- ALDH1A1 (aldehyde dehydrogenase 1 family member A1)
- BRCA1 (BRCA1 DNA repair associated)
- NR3C1 (nuclear receptor subfamily 3 group C member 1)
- IL1A (interleukin 1 alpha)
- IL1B (interleukin 1 beta)
- KIFC1 (kinesin family member C1)
- MDM4 (MDM4 regulator of p53)
- MET (MET proto-oncogene, receptor tyrosine kinase)
- MLH1 (mutL homolog 1)
- ABCC1 (ATP binding cassette subfamily C member 1 (ABCC1 blood group))
- MSH3 (mutS homolog 3)
- MSI1 (musashi RNA binding protein 1)
- NEU1 (neuraminidase 1)
- PCNA (proliferating cell nuclear antigen)
- POLG (DNA polymerase gamma, catalytic subunit)
- POU6F1 (POU class 6 homeobox 1)
- CCL2 (C-C motif chemokine ligand 2)
- SKP2 (S-phase kinase associated protein 2)
- SPARC (secreted protein acidic and cysteine rich)
- TRPC6 (transient receptor potential cation channel subfamily C member 6)
- VIM (vimentin)
- VTN (vitronectin)
- ARHGEF5 (Rho guanine nucleotide exchange factor 5)
- ABCC3 (ATP binding cassette subfamily C member 3)
- TIMELESS (timeless circadian regulator)
- NEURL1 (neuralized E3 ubiquitin protein ligase 1)
- ABCF2 (ATP binding cassette subfamily F member 2)
- NEU3 (neuraminidase 3)
- TBC1D9 (TBC1 domain family member 9)
- PADI4 (peptidyl arginine deiminase 4)
- SMUG1 (single-strand-selective monofunctional uracil-DNA glycosylase 1)
- HAVCR1 (hepatitis A virus cellular receptor 1)
- GULP1 (GULP PTB domain containing engulfment adaptor 1)
- TWNK (twinkle mtDNA helicase)
- COP1 (COP1 E3 ubiquitin ligase)
- VASH2 (vasohibin 2)
- MAP1LC3A (microtubule associated protein 1 light chain 3 alpha)
- MUC16 (mucin 16, cell surface associated)

UMLS: C0948216
